# chondrocyte differentiation

Organism: Mus musculus
Source: miEAA, miRPathDB GO Biological process mature

microRNAs (1):
mmu-miR-501-5p
